microRNA set: MIR837
Organism: Arabidopsis thaliana
Source: miEAA, miRBase Family precursor

microRNAs (1):
ath-MIR837
